Organism: Homo sapiens
Source: Enrichr library Azimuth 2023
Set type: marker genes of a cell type
Resource: https://azimuth.hubmapconsortium.org/

Genes (9):
- TRPM3 (transient receptor potential cation channel subfamily M member 3)
- PRKAG2 (protein kinase AMP-activated non-catalytic subunit gamma 2)
- BMPR1B (bone morphogenetic protein receptor type 1B)
- PTPN13 (protein tyrosine phosphatase non-receptor type 13)
- PAPPA (pappalysin 1)
- MECOM (MDS1 and EVI1 complex locus)
- ANK3 (ankyrin 3)
- RALYL (RALY RNA binding protein like)
- ABTB2 (ankyrin repeat and BTB domain containing 2)

Gene set: Kidney-L3-Outer Medullary Collecting Duct Principal
